Organism: Homo sapiens
Source: miEAA, GO Annotations indirect mature

microRNAs (21):
hsa-miR-1249-5p hsa-miR-149-3p hsa-miR-298 hsa-miR-3150b-3p hsa-miR-4510 hsa-miR-4728-5p hsa-miR-4784 hsa-miR-5197-3p hsa-miR-6127 hsa-miR-6129 hsa-miR-6130 hsa-miR-6133 hsa-miR-6731-5p hsa-miR-6760-5p hsa-miR-6785-5p hsa-miR-6797-5p hsa-miR-6873-5p hsa-miR-6883-5p hsa-miR-7-5p hsa-miR-8085 hsa-miR-9500

microRNA set: positive regulation of neurotrophin production (GO:0032901)
